Organism: Pseudomonas aeruginosa PAO1
Source: Gene Ontology annotations
Aspect: biological process
Evidence codes: IBA biological aspect of ancestor; IEA electronic annotation; IMP mutant phenotype

Genes annotated directly (3):
- hemN (oxygen-independent coproporphyrinogen-III oxidase): involved in, IEA; IBA
- PA0386 (coproporphyrinogen III oxidase): involved in, IEA; IBA
- hemB (delta-aminolevulinic acid dehydratase): involved in, IMP PMID:9529530; IEA

Genes annotated directly: involved in, IEA (4):
- hemF (coproporphyrinogen III oxidase)
- hemE (uroporphyrinogen decarboxylase)
- hemH (ferrochelatase)
- cysG (siroheme synthase)

Further genes annotated to more specific terms (13):
cobA, cyoE2, hemC, hemD, nirD, nirJ, nirL, nirN, PA0112, PA0113, PA0510, PA0512, PA0513

GO term: porphyrin-containing compound biosynthetic process
The chemical reactions and pathways resulting in the formation of any member of a large group of derivatives or analogs of porphyrin. Porphyrin consists of a ring of four pyrrole nuclei linked each to the next at their alpha positions through a methine group.
Identifier: GO:0006779
Parent terms: is a porphyrin-containing compound metabolic process; is a tetrapyrrole biosynthetic process
Child terms with annotated genes: uroporphyrinogen III biosynthetic process (1); heme biosynthetic process (18)
